# Citalopram Action Pathway

Organism: Mus musculus
Source: PathWhiz, Enrichment Map gene sets
Note: members projected from human orthologs

Genes (31):
Adra1a, Aox1, Atp1a1, Atp1a2, Atp1a3, Atp1b1, Atp1b2, Atp1b3, Cacna1a, Cacna2d2, Cacnb1, Chrna4, Chrnb2, Cyp2c50, Cyp2d22, Cyp3a13, Drd1, Grin1, Grin2a, Htr1a, Kcnd2, Maoa, Maob, Oprm1, Pcsk2,
Pomc, Scn10a, Scn1b, Slc6a2, Slc6a3, Slc6a4

Identifier: PW000426
